Organism: Homo sapiens
Source: Alliance of Genome Resources disease annotations
Evidence codes: IAGP association of genotype and phenotype; IEA electronic annotation

Associated genes (2):
- SMC1A (structural maintenance of chromosomes 1A): implicated via orthology, IEA based on SMC1 (Dme), SMC1 (Sce) | implicated, IAGP
- SMC1B (structural maintenance of chromosomes 1B): implicated via orthology, IEA based on SMC1 (Dme), SMC1 (Sce)

Disease: Cornelia de Lange syndrome 2
A Cornelia de Lange syndrome that has material basis in a mutation in the SMC1A gene, which encodes a subunit of the cohesin complex, on chromosome Xp11.
Identifier: DOID:0080506
Synonyms: CDLS2
Parent terms: is a X-linked dominant disease; is a Cornelia de Lange syndrome
